Organism: Homo sapiens
Source: ChEA3 tissue library, hematopoietic
Content: genes co-expressed with the factor in samples of this tissue

Co-expressed genes (300):
ZNF117, RP11-141C7.5, CTB-164L20.1, RP11-106D4.3, IFIT5, NFS1, TCFL5, DEUP1, RP11-35N6.6, ANTXRLP1, CACNB1, PLCH1, RP11-257K9.8, EIF4E, NUDT19P3, ZSCAN18, KCNJ13, ANTXRL, MICAL1, AP5M1, LEF1, RP11-267D19.2, FAM8A5P, SLC25A51P2, IMMT,
RP11-321E2.8, PRAMEF19, WDR95P, CDY18P, RP1-241P17.7, RP11-45J1.1, AGPAT3, AC105443.2, EIF4EBP3, RP11-1012A1.4, GPR32P1, OR7E158P, OR7E55P, RP5-1116H23.1, FAIM, ISCA1P6, CCDC192, MIA, EIF2B4, INVS, FAM216B, CYB5D1, PLGLB2, AKR1B1P6, CASP3P1,
ZSCAN32, RP4-533D7.3, FAM32BP, TXNP2, RP11-242C24.3, EIF4EP5, CH17-13I23.1, RP11-175E9.2, EZH2P1, TCHH, TMEM243, BTF3P12, CCDC88C, ARPP21, LRRC8C, SPTLC1P1, ELL2P1, CHCHD3, AK8, ADH5P2, INTS8, CTD-2012J19.1, ATP6V1C2, ISCA1P1, WDFY4,
TRIM44, PSMG4, RP11-460N20.3, BSN, RP11-266I3.9, C22orf23, SLC38A2, ZFP3, COL9A3, GOLGA8H, LACTBL1, AMH, RCAN3, DDAH2, SAMD9L, PSMA6P2, TCTA, RP11-15P13.1, IL36RN, CHCHD3P1, SETDB2, SH3GL1, RP11-43F13.1, RP11-497K15.1, IL18BP,
UGT2B25P, RP11-446P9.1, CASP3, RP1-319M7.2, RP4-614C10.3, MAPK1, CIBAR1P1, MTCH1, ZKSCAN3, RP11-112J1.3, ZNF263, IMMTP1, SRSF2, EIF4EP3, RP11-343C2.10, RP11-1396O13.2, PMPCB, NACAP7, CR848007.5, CRADD, CFAP45, CHMP6, RCN1P2, DAP, RPL26P3,
STK36, PMAIP1, TIA1, EZH2, CR769776.3, MTND1P34, RBM12B, RP1-309K20.6, ZNF728, MAFK, PIDD1, NNT, RP11-10L12.2, HVCN1, ZNF154, KMT2A, CCDC73, RC3H2, LCN9, ABHD8, ATP6V1G1, KNOP1P5, ADO, PAG1, PDXDC2P,
DCLK3, TRAV8-2, AP000593.6, ASPSCR1, PTPN20CP, AC005154.8, TASOR2, MGAT5, NRL, CD38, BEND4, TBCCD1, GAPDHP47, FMO10P, TSPY5P, CYCSP52, LRRC37A2, QRSL1, RP11-321E2.2, ANKRD65, RETSAT, GSDMC, MYRIP, MALT1, OSGIN1,
TAF9BP2, RP5-1056L3.3, GS1-388B5.3, RP11-212F11.1, WDFY1, COQ8B, SUGCT, AC004967.7, CSGALNACT1, ELK4, DDX5, FUNDC2, ACBD6, VPS53, TMEM14DP, HSD17B11, ENTPD4, BBS2, UTP3, OR52N5, RP11-313M3.1, HMGN3, NDUFAF4P2, DR1, CRNKL1,
RPS3AP53, RP11-112N19.1, LBH, GAPDHP44, TMA16P1, SSBP2, LRRC37A15P, CIBAR1, L3MBTL2, WFDC3, RP11-535I24.2, BUD13P1, EEF1A1, RP13-1056D16.2, CTD-2006C1.10, ASXL1, KATNIP, AC004381.6, KPNA4, RAD17P1, CHST15, UBE2Q2P2, VRK3, INTS1, CTD-2561J22.1,
ZNF197, GLUD1P2, ADAM1B, DCAF8, RP4-800M22.2, PDCD6, QRSL1P2, SNX3, RCBTB1, GIT2, INO80E, TSR1, BAD, AP1AR, TENT4B, AC104306.1, GRID1, ACTR6P1, RAB11FIP3, MTBP, PANK4, KCNIP1, COP1P1, CNN3, ARHGEF18,
NPAP1P6, GOLGA8IP, LPIN2, ATL2, LARS2, FBXL5, NUDT14, RP11-379F4.1, RPL31P12, RP11-468H14.1, AC012493.1, CTD-2110K23.1, SYT11, RP13-685P2.7, RP11-74E24.2, NUMA1, ARLN, ZNF33A, SAXO2, EIF2A, BDP1P, RPSAP20, SURF4, PRKX, RALBP1,
CYP4V2, RPL32P29, NOX1, EXT2, RP11-398J16.1, FOS, GLUD1P6, SMO, NKX2-2, MFSD8, CNN2P1, HS3ST3B1, RP5-966M1.5, TINF2, MAK16, ZMAT1, SYNE3, TMEM218, GCNT7, FCRL1, TTC17, DUX4L27, STX5, ANKMY1, GOLGA8R

Transcription factor: RFX5 (regulatory factor X5)
